ETV2 (ETS variant transcription factor 2)
Homo sapiens, ChEA3 tissue library, retina

Content: genes co-expressed with the factor in samples of this tissue

Co-expressed genes (300):
NAT14, RABAC1, ZNF580, MRPL43, UBTD1, ZNF524, FBRS, ZBTB45, SCAND1, LENG1, GAS2L1, CCDC124, ZNF358, CARD19, ZNF579, ZNF628, CNP, FURIN, TFPT, MLLT1, AP2A1, TRAPPC1, UROS, ZNF575, GGN,
CREB3, DDT, AP2S1, ZNF865, NDUFAF3, NDUFA11, NR1H2, CTD-2021A8.3, TIMM13, PCYT2, RARA, SHISA4, MYPOP, RAB1B, PPDPF, COPS7A, GBF1, SELENOO, C19orf53, RFX1, CPTP, CLTA, ROMO1, RTL8C, PACS1,
DDA1, BAD, MIEN1, VPS25, ACOT2, SMPD1, CHMP6, TGFBR3L, ARL2, NDUFB10, BTBD2, MED15, SH3GL1, PRR12, UBE2M, NICOL1, R3HDM4, PMM1, ATP5F1D, RNASEK, LYPLA2, GEMIN7, TMEM203, MXD4, PEX39,
CASTOR1, CUEDC2, CDK2AP2, RPS15, MRTFA, MED16, SLC35A4, HSPBP1, PORCN, LAMTOR1, MIF, C19orf73, CUTA, SOX15, RRBP1, ABHD12, C1QTNF12, SHARPIN, CD81, TADA3, AIP, PDAP1, NEDD8, UBE2L3, POLR2E,
EXOC3L1, PCDHGC3, CBLN3, ZNF574, PRSS36, CMC4, AURKAIP1, SNX17, PIERCE1, BCKDK, ESS2, UQCR11, RP11-81A22.5, TMEM160, ANXA6, RNF26, LRFN3, BEX3, AC112497.1, MTX1LP, ZNF653, SPHK2, IFI27L2, MRPL41, POLR2L,
P2RX6, CTB-50L17.10, ABC13-48559800H2.1, NDUFS8, MRPL34, COPZ2, CA5BP1, TRIM8, MGRN1, EDF1, RPS9, RABEP2, CASKIN2, DNAJB12, NAA38, RAB5C, JOSD2, UBALD1, PAF1, HCFC1R1, CHERP, THAP7, NANOS3, LRRC8A, CDPF1,
PTPA, CTF1, MICOS13, ATG9A, RBM42, MARVELD1, DPM3, RPSAP70, MAP7D1, FKBP8, OCEL1, SART1, TMEM219, MPV17L2, TRIR, RAD23A, SORBS3, LMF2, XYLT2, SCAF1, RAB11B, EMC6, C1orf122, TBC1D22A, CCND3,
ZNF837, PPARD, CFAP184, RFXANK, MLST8, ATP6V0C, ZNF444, RPL28, SSR4P1, STUB1, SLC25A6, NHERF2, PRAF2, VEGFB, TCEA2, MAP2K2, ZNF414, G6PD, GET3, POLR2I, EVI5L, CC2D1A, ZBTB42, CHMP2A, PMF1-BGLAP,
MBOAT7, LSM7, ATN1, C11orf68, GTF2F1, SNAPC2, CCDC85B, C17orf100, RP11-295K3.1, AC018755.16, ZNF428, LAGE3, GAMT, RANBP3, ORAI3, PYM1, DEXI, YIPF2, NACC1, RP11-565P22.6, MAMSTR, IDH3G, MRPL53, NUBP1, TECR,
TMEM184B, ZNF771, ARHGDIA, ADAM21, C19orf47, ETHE1, LHPP, MCRIP1, PHPT1, CLDND2, RALY, AP2M1, TBC1D17, ATP6V1F, EML3, ZNF784, AKT1S1, MAP1S, RPS6KA2, SPAG7, RAVER1, CCDC106, NUDT8, SPATC1L, FLYWCH2,
BABAM1, PRR22, HEXIM2, NDUFB7, MTLN, GCSHP3, COMT, OXLD1, TMEM143, DEGS1, NME3, EPHX1, SIRT6, VPS9D1, FZD2, B3GNT9, FAM89B, COPS9, ANGPTL8, NUDC, GLIS1, TCTA, RPS19BP1, PRRT3, TMEM171,
RP4-583P15.14, SLC39A13, MANBAL, RPL36, MEA1, ARL6IP4, ZNF205, ZNF503, RP11-577H5.5, MRPL28, SLC10A3, BATF2, TM9SF1, WDR83, SLC25A23, PLPPR2, SF3A2, HCST, SCRN2, BCAP31, DYRK1B, FHIP2B, SGTA, PIK3R2, ICAM3
